# GUGAAUC

Organism: Sus scrofa
Source: miEAA, miRBase Seed family mature

microRNAs (1):
- ssc-miR-9826-5p
